# BIOCARTA_AKAP95_PATHWAY

Organism: Homo sapiens
Source: MSigDB 2026.2.Hs, BioCarta pathways

AKAP95 role in mitosis and chromosome dynamics. The chromatin packaging of the genome is dynamic, changing with the cell cycle and with transcriptional regulation. During mitosis, chromatin is condensed for segregation of chromosomes, while for transcription chromatin is more open. The nuclear matrix, or scaffold, is a protein network in the nucleus providing structure and regulating chromatin condensation. Regulated interactions of matrix proteins with each other, DNA and other factors in different phases of the cell cycle alter the structure and function of chromatin. AKAP95 (A-kinase anchoring protein) is a nuclear matrix associated protein that also binds DNA and different proteins during different phases of the cell cycle. The interaction of AKAP95 with DNA and proteins alters the condensation and transcription of chromatin. A specific domain of AKAP95 regulates its interaction with the nuclear matrix and another regulates its association with DNA. One key protein that AKAP95 interacts with is the cAMP-dependent protein kinase, PKA. AKAP95 binds to PKA through a PKA RII regulatory subunit, an interaction that requires PKA phosphorylation by Cdk1. PKA activity and cAMP are reduced during entry into mitosis, but PKA recruited by AKAP95 to condensed chromosomes is essential to maintain the condensed state. Another protein recruited by AKAP95 is Eg7, a 150 kD protein recruited during mitotic chromatin condensation. Eg7 is a part of a multiprotein condensin complex, recruiting another key component of mitotic chromatin condensation. Modification of the core histones through phosphorylation regulates chromatin condensation. Histone H3 interacts with the condensin complex, and is phosphorylated during mitosis. Histone H3 phosphorylation by Aurora-2 induces chromatin condensation, and dephosphorylation by PP1 promotes chromatin decondensation for reentry into interphase. AKAP95 may play a role during the regulation of chromatin structure for transcription during interphase as well. The interaction of AKAP95 with the p68 RNA helicase recruits this enzyme to the nuclear matrix during interphase. Other nuclear RNA helicases interact with transcription factors and cofactors, suggesting that the p68 RNA helicase also may regulate interactions of transcription complexes.

Members (11):
AKAP8, PRKAG1, PRKAR2B, PRKACG, DDX5, CDK1, PRKAR2A, CCNB1, NCAPD2, PRKACB, PPP2CA
